# lateral ventricle

Organism: Homo sapiens
Source: Harmonizome dataset TISSUES Text-mining Tissue Protein Expression Evidence Scores
Set type: tissue
Association: protein-tissue associations from automated text-mining of biomedical literature
Measurement: association by text-mining

An internal cavity in each cerebral hemisphere that consists of a central body and three cornua including an anterior one curving forward and outward, a posterior one curving backward, and an inferior one curving downward. (BRENDA Tissue and Enzyme Source Ontology, BTO_0000879)

Genes (1354):
FOS, DCX, TH, NES, DRD2, OPRM1, PDYN, NTS, PENK, DRD3, GFAP, CNR1, RBFOX3, BDNF, DAD1, FOSB, CCK, GRIA1, CREB1, NPY, OLIG2, CRH, GRM5, TAC1, CHAT,
HTR1A, NPS, GRM2, POMC, CALB2, CARTPT, CALB1, ASCL1, PPP1R1B, HCRT, CHRNA4, NGF, HOMER2, TRH, DLST, FGF2, NCAM1, SLC6A4, SLC18A2, CCKBR, GRIN2B, GDNF, PSENEN, CCKAR, GRM1,
DRD1, ACHE, GAD2, HOMER1, PAX6, OXTR, PNOC, SYP, ADCY2, DDC, SST, ARFGEF2, RELN, HTR3A, TBR1, MAP2, GAL, PVALB, GAD1, CRHR1, GABBR1, SLC1A2, SHH, ENO2, LEP,
GRIN2A, SLC6A2, GRIA2, SOX2, DLX1, GHRL, ADORA2A, PTK7, CNTF, OPRK1, GSX2, HTR2C, EFNB3, CDK5, FLNA, SLC17A6, GPSM1, OPRL1, AVP, FAAH, MAOA, NPFF, FABP7, NEUROD1, DISC1,
CA4, PCNA, CASP3, MBP, NOTCH1, MCHR1, PRL, OLIG1, EGR1, CORT, IAPP, RGS9, NTN1, H3-7, SP8, DBH, H3-3B, H3-3A, SOX1, MAOB, NEUROG2, ASPNAT, TPH1, CXCL12, EIF4G2,
RICTOR, AKT1, COMT, HGFAC, NACC1, RGS4, TRIM37, IGF1, DRD4, EMX2, SLC17A7, JUN, PROM1, DNTT, LYPD6B, GNRH1, DES, HCRTR1, GLB1, EIF2AK3, INSM1, CALCA, MCM2, TAP1, CAMK2G,
INS, EMX1, EPHB3, NRG1, ABHD12B, TACR1, ADCY5, HCRTR2, GRM7, IL1B, SLC7A11, GRIA3, PAFAH1B1, MECP2, CALM1, MCM7, MC4R, ADCYAP1, AQP4, ADORA1, DLX5, HDAC2, CALM2, CALM3, NGFR,
DLL1, TSPO, NEUROG1, UCN, MME, NOG, MAPT, PLAT, GPR88, NR3C1, GRIN2C, BMP4, SYN1, CA13, TNFRSF19, GRP, CFAP47, CAMK4, FGFR1, MAP4, RDX, HRH3, DHX9, CUX2, NEO1,
PORCN, GLP1R, EGFR, OXT, RGS17, CDC5L, HESX1, FUT4, AASS, SGSH, CKAP2L, CNOT2, SLC1A3, ERBB4, NKX2-1, NDUFB11, DRD5, TECTA, OPRD1, EDA, NTF3, HES5, PYY, ERMARD, GLS2,
PDGFRA, JAG1, AGRP, TAAR1, CNP, ACCS, STRIP2, GRIK1, FGF1, NPTX2, ZNF503, ATF5, DCC, CCDC85C, ID2, NLE1, EPHA4, CSNK1E, MOBP, RGS8, PIK3IP1, GALR1, OR2L13, LARS1, GABRA2,
HDAC9, SLC17A8, GRM3, CRHR2, KAT6B, CAMK2A, ISL1, MSI1, SRGAP1, DPYSL3, FGGY, GRIA4, SMO, RIMBP2, GRM4, CALCB, TNF, TPH2, GJA1, AIF1, TTR, DLX6, APP, PHF1, PAQR8,
MAZ, ALB, RND2, SCRT2, TMEM245, PROKR2, FLVCR2, DAGLB, CNTNAP4, MRI1, ARC, AVPR1A, NRK, UCN2, UNC5D, ACE, FOXJ1, IL6, SMUG1, SCGN, ADGRG1, FOXO6, RNF34, OPHN1, CYP2C19,
ARX, SUCLG2, NOL3, MAPK3, GDF5, CLK4, MTOR, MSN, NR2E1, TP53, FAHD1, MNX1, IGKV1-17, DCAF17, MGLL, DARS1, CSPG4, HBEGF, SPA17, NMS, TACR3, TIPARP, SCG2, IRGC, SRRT,
PTER, NDEL1, DBI, NR4A3, GCG, GALR2, EPHB2, SLC29A1, SH3RF2, DECR1, KALRN, SOD2, GLI1, BAX, GRID2, APOE, KLF10, NKX2-2, STAT3, NF1, METRN, ESR1, GABRR1, PDE10A, P2RX7,
SDF4, SYT7, EFNB2, RASGRF2, DOCK11, SLC18A3, VLDLR, NEUROD2, RAPH1, SATB2, ZP3, WNT3A, OLIG3, TNC, SOX10, CLDN22, GAP43, HTR7, VEGFA, PI4KA, BCHE, PITX3, RGS2, GRK3, MLLT3,
PPP1R14C, GSK3B, GHSR, EZR, HES3, ABAT, LRP8, DAGLA, PAQR7, RGS12, TSC2, DYNC2LI1, NRCAM, PPP4C, FTL, PPY, PTCH1, TSPOAP1, HDAC5, FLT1, VAX1, PTEN, GALR3, CARS1, CLOCK,
FTH1, ARPP21, FOXG1, GALC, VIP, RTN4, FEZF2, PLXNB2, FOSL1, SLC6A1, HINT1, SLC23A1, PHF10, NUMB, PHACTR4, CD4, CALY, CAMSAP1, ZMYND19, PTPRS, ANO8, NR4A2, HSPA4, HRH1, NPFFR1,
S100B, MOG, SYN3, GRIN3B, PRAF2, PREP, NR3C2, CDKN2D, ID4, MECOM, ID3, PARD3, HDAC3, DST, NPPA, MMP9, RGS5, MAPK8IP3, NEUROD6, MEA1, SOX3, BMP7, RO60, GNA15, THBS4,
PSEN1, THUMPD1, NR1D1, GRIN1, GNA11, SP6, NR4A1, GSX1, CLIC6, GLI3, NPY5R, TRPC7, DVL2, DLG4, WNT4, EPHA5, NEUROD4, VIM, RPIA, SOX13, L1CAM, SULT4A1, LHB, CCDC88A, GSTA4,
SLC4A1, EOMES, EFHD1, PTBP1, RGS11, IL1RN, MEGF11, ACR, UBXN11, ID1, CCR5, SERPINA2, SRMS, ELAVL3, PDE4A, PLP1, PTPRZ1, PROK2, DGKH, TRPV1, SOX11, ADAM2, SRY, DNMT3A, FYN,
PTH2R, RAC3, ARRB2, PDE5A, CCND2, RAC1, GSTA3, KIF20B, NRG3, CD24, SOX9, GSTA2, PNMT, ASPA, HTN3, TNPO2, CUX1, GYPE, ORC3, GSTA1, CA11, GHRH, NEK7, NOC2L, PDE1B,
CPLX1, GMIP, REN, TUBA1A, FOXP2, NKAP, SLC6A11, MGP, DLL3, FGFR2, UCN3, MDK, NTF4, MMD, ADRA2A, GHR, TREM2, CPB2, SHC3, DGKI, PDHA1, CCNL2, TSHZ1, DPYSL2, LSS,
NTSR1, CD81, SNCG, FN1, PCDH11X, FGFR3, RGS3, NPAS4, SYT1, TF, PER2, FRS3, RPS6KA5, BCL11B, NRXN2, ANGPT1, UNC5C, GSTM1, SYT4, RGS7, NHEJ1, ANK3, CHRNG, SLC35D3, SEMA3G,
SEMA3A, SH3BP5, TARDBP, PTGDS, CD79A, CST3, B2M, IFNB1, CRP, APOH, AGAP3, ADAM21, CXCL13, PRNP, ADA, CXCL10, HSBP1, BACE1, CCL2, HP, HPR, IMPACT, TXNDC9, AFP, MGAM,
IRF6, NEFH, CP, PTPRC, KIF14, COL6A1, KLK6, SPTAN1, AQP1, NEIL2, CLU, GCH1, CEND1, CXCL8, L2HGDH, PDGFC, SETD1A, PTS, IL2RA, DDX4, PPM1A, PLG, LRRK2, YWHAQ, CRLF1,
PNMA2, SORL1, BYSL, VGF, CSF3, DPYSL5, IL2, C9orf72, EDN1, TP53BP2, LGI1, DCXR, ICAM1, AGT, IL10, HSF4, MAG, CD19, PSEN2, SLC4A5, TOMM40, PICALM, OMD, SHC1, FKTN,
HLA-C, GC, CXCR3, APOA1, AFG2A, SLC2A1, LYZ, FABP3, TGFB1, HAS1, HLA-B, MMP2, KNG1, DYNLT1, PNMA1, PIK3C2A, SPAG9, PHGDH, SPAM1, IL1A, TIMP1, DPEP1, GOT2, SLC4A10, CCL3,
ABCB1, SLC30A2, CHGB, CLEC3B, QDPR, E2F5, GSN, AHSG, ALPP, HTR5A, CCL4, ALPG, ALPL, ALDH5A1, CHIT1, GOT1, GRN, GNRHR2, CHRD, TMTC1, UBC, LAP3, ACP3, PIK3CG, VCAM1,
RPS27A, CYP46A1, IGFBP2, IDO1, SLC22A8, ZP1, APOA4, LDLR, IFNA1, LEFTY1, DNAH8, DKC1, FLCN, CYP11B2, APOD, TNR, CSTB, CNDP1, LILRA3, CTSB, UBB, SCG5, D2HGDH, CHI3L1, IGFBP3,
CSF2, SRP54, LPA, EXTL3, DEDD, SLC15A2, SELENOT, EPOR, CXCL9, MRGPRD, DNAAF19, CHGA, PZP, CCL5, SPR, VCP, KMO, PTGS2, CNOT1, FOLR1, APLP1, ZP4, TNFSF13B, APOLD1, TPP1,
C3, MARCHF7, SALL3, HPX, VSNL1, ADSL, YWHAB, NOCT, CNTNAP2, GLUL, SPARCL1, FANCB, GYPC, SPP1, ALDH7A1, F2, DYNLRB1, ITGA2, TSEN34, DHFR, AMPH, LRG1, PNPO, AFM, PDXP,
CHST14, NFASC, POLG, IL4, CAT, CCL11, CXCL11, CD27, AAMDC, CBL, DRC10, PLTP, TGM5, IDH1, CD5, PC, OVGP1, GAMT, CALHM1, CYS1, LTF, HMGB1, LBR, YWHAG, CA2,
EIF2B4, DCPS, CKB, HTRA3, IL6R, MTHFR, TSEN2, KL, LEPR, KYNU, ARSA, LTA, IL1R2, IGFBP1, IGKV1-5, UTS2, PCSK1N, CA5BP1, IGFBP6, ZP2, SERPINC1, CCL17, YWHAE, RPN1, RBM45,
TLN2, ACRV1, TFRC, TNFRSF1B, GNB1L, PGF, ATP12A, ATP4A, DNM2, ADAM17, SUMF2, APOA2, ASRGL1, CCDC18, DHCR7, MMP3, FUS, ADM, CR1, PAH, IGF2, GUSB, IDH3G, DMRTA1, CGA,
TIMP2, HLA-DRB5, MSH6, ADAM10, ABCG2, CNTN1, CLN6, BCR, ARHGAP26, IDH3A, AADAT, SURF1, EIF2B1, PTGES, EPDR1, CA6, SELE, CD68, IDH3B, ULK4, TLR7, ATP7A, CCL22, GCDH, APCS,
HEXA, CNST, OCLN, NEFM, CR2, PKD2L1, MEIS2, NRG2, NTN4, MLX, GPX1, ENO1, CDR2, GPX5, CCR2, CTSD, MYO10, RBM3, EN2, GPX4, PIDD1, GPI, SLC46A1, LDHA, OR13H1,
C5AR1, SLCO4A1, GLDC, SCX, SIX3, GCSH, KAT8, TREX1, HSPD1, TCF12, NTHL1, CCL4L2, SPAG16, RGMA, FLRT2, GBA1, SMARCAD1, ADAM11, CCL4L1, NUMBL, SLCO1C1, PRR14, SLC6A8, ERVW-1, EIF2B5,
FXYD5, IL18, PDE9A, SEMA3C, F3, LDHC, PROS1, S100A6, IL17A, ROBO1, PLAU, CRYAB, MIF, KCNK12, ALDH1L1, CSNK2B, QKI, C3AR1, B3GNT3, PARK7, TRIM5, SEMA3B, ABRA, IFNA2, CST7,
IDE, HLA-G, SERPINB1, WDR62, MPO, SPON1, FKBP1A, SPTBN1, AZGP1, TGFB2, OPN3, REST, ANO3, SPIN4, OR10K1, PTH, ANOS1, LMNB1, SAMHD1, AMBP, ECRG4, PJA1, SELL, PROX1, C4A,
CCR7, CDR1, GZMK, IVL, CLSTN1, HIPK1, FLT4, CDY1, ABCC1, ITGAM, PAM, METTL14, ANG, YWHAH, CACNA1A, CCR1, ASPM, TSEN54, PAEP, NDUFA5, NEK6, AMBRA1, IDUA, PTPRB, PRKAR1A,
NRP1, TNPO3, CCL19, EPO, CNGA3, CARD17P, IGHV4-39, ACSF2, ST8SIA4, SERPINA7, HLA-DRB4, DPCD, ADAMTS2, PCOLCE, RND3, LHX6, DSCAM, CGB7, BOLA3, CHST15, ROBO3, CGB5, SCG3, OPN5, HHIP,
STX11, HMMR, LIF, CD69, PER1, CD38, KLK1, MMP1, APOB, C9, ITM2B, NOS2, CDKN1B, MMP7, CCR3, LIFR, IGHM, CA1, GSTP1, KRT75, DUOX2, SARS1, CD7, POU3F2, DUOX1,
SLC45A1, TIMP4, AGER, TUB, CGB3, NPC1, TRO, CGB8, EFNA2, TKT, TNPO1, ADAMTS20, FBXO17, RNASEH2A, HSPG2, TLR2, SERPINE1, MS4A4A, CYFIP2, PRAMEF12, CUL4B, NEDD8, ZNF24, HLA-A, ERBB3,
LMX1A, NPPC, TRIP6, NPAS3, SSRP1, LAMB2, PQBP1, IMPA1, RGS16, CLEC11A, TNFRSF1A, FASLG, NEIL3, CTSS, RAE1, PRB3, SPATA13, LIAS, SDC3, GABRB1, SH2D5, NDE1, INPP5A, MGAT4C, VAV3,
CD248, SMPD1, DMRT3, ABO, EWSR1, LCN1, GNPTG, CFB, PRF1, GGT1, WNT3, MEFV, AAMP, HEXB, ACKR1, AP1S2, SLCO1A2, TGIF2, RBM10, CES4A, TSGA10, GADD45G, WNT1, ERCC6L, RCHY1,
CNTN2, SH2D3C, CA10, ENPEP, ESCO2, GRIN3A, TYR, CYREN, CCDC3, INPPL1, LTV1, OTX2, RAMP1, ACTL6A, NDUFB9, TREML2, RAD52, PCM1, SYN2, SAA1, MPZL1, MLC1, SEPTIN2, BTD, ECE1,
HVCN1, EDNRA, FMR1, RNASE2, CPAP, SUCNR1, NKX6-2, RPL4, CCNG1, ASIC1, SLC36A3, SOX21, CCL18, FETUB, EDN3, CD80, PROM2, AMY2A, KIF1B, CDC42, SEMA4C, POLA1, SLC6A19, SCO2, NPY2R,
SPTBN4, PSMA3, PRG2, TPI1, PHYH, NELFCD, NPTXR, GJC1, NF2, NRDC, RPS19BP1, DNER, FGFR4, RPS19, B3GAT1, OTX1, PDE1A, CCDC27, PGRMC1, AQP3, GRIN2D, PLA2G10, HYAL2, UPB1, CCN4,
VPS4A, RAF1, PRLH, SOX5, CBS, KLK3, INMT, HOPX, RNASEH2B, TSN, HMGN1, SRR, STMN2, F5, NPAS2, TTLL6, UNC13D, SEBOX, TJP1, IL5, BIN3, CCND1, PRDX2, TPRG1L, ADCY8,
GPR15, ITPA, RER1, MAGED1, RTN4R, DDX46, TRIM32, CXCL1, BMP8B, ENPP2, CLDN5, EPRS1, UCHL1, STK36, ANO6, CX3CR1, C1QTNF12, TALDO1, GABRB2, SAG, KYAT1, SVOP, RRM2, COLQ, NSF,
GNRHR, ROBO2, TIAM2, MYO9A, OAT, WNT7B, EIF2B3, SSTR2, AFF1, EPHA6, SHBG, VTA1, PSAP, PLA2G2A, CD40LG, FRS2, DDAH2, SIK1, C3orf18, CD6, WIPF3, ST8SIA6, RAP2A, BEX2, NUCB2,
MMP8, GET1, CLTB, CYP2D7, PARD6A, NOTCH2NLA, NOTCH2, RETN, CELSR2, IL15, IGHA1, HTR1B, EFNA1, LMO4, CDY1B, BEX1, CYP2D6, ARL5B, CALR, DNPEP, ARPP19, NOS3, CX3CL1, ILK, ESR2,
PDCD7, WNT7A, DKK1, CLCA4, ITGAL, BLOC1S6, ATM, BTG2, KPNA4, TPO, CFH, CDKN3, NIN, SEZ6, PARP9, FOXP1, PTGS1, LCN2, TIMP3, ITGA4, OR5K2, SNTA1, ANKRD23, SCAND2P, HBZ,
CKM, CAPN3, RGS6, HIF1A, PTGIR, SEMA3F, IGHMBP2, DAO, NME7, LAG3, HBB, HOMER3, PTGER4, FOLR2, BCS1L, ZNF804A, TOB1, HCCAT5, NAGLU, FH, CELSR1, CLSTN3, PDCD10, BMI1, KIR3DL2,
BASP1, IQGAP1, HLCS, CLSTN2
